Organism: Homo sapiens
Source: Harmonizome dataset DGIdb Drug Targets 2026
Set type: drug
Association: protein-drug associations by data aggregation and curation
Measurement: association by data aggregation

Genes (12):
POLD3, PRIM2, POLD4, POLE3, POLD2, POLE2, POLA2, PRIM1, POLE, POLA1, POLD1, ABCC1

Set: TROXACITABINE
Link: https://dgidb.org/results?searchType=drug&searchTerms=TROXACITABINE
